DISEASES Text-mining Gene-Disease Association Evidence Scores
Organism: Homo sapiens
Source: Harmonizome
gene-disease co-occurrence scores from text-mining biomedical abstracts

ACE (loeffler syndrome; An eosinophilic pneumonia described as a form of pulmonary eosinophilia characterized as a mild pneumonitis marked by transitory pulmonary infiltration and eosinophilia and usually considered to be an allergic reaction. It can occur in response to a parasitic infection. (Human Disease Ontology, DOID_9503))
PAAF1, GNRH1 (bladder leiomyoma)
WIPF2, PNP, CD83 (olecranon bursitis)
TIA1, GZMB, B3GAT1, CD68, CD4 (viral esophagitis)
IFNA1, HRAS, TP53 (plantar wart; A viral infectious disease that results_in benign epithelial tumors located_in skin of the sole or toes of the foot, has_material_basis_in human papillomavirus (types 1, 2, 4 or 63), has_symptom lesions that appear on the sole of the foot. (Human Disease Ontology, DOID_13775))
IDUA, IKBKG, ENO2 (mongolian spot)
CTRC, FBLIM1, DPT, PTCH1 (ametropic amblyopia)
AFP, PGR, ESR1 (mixed hepatoblastoma)
SALL4, PAX8, KRT5, ALPG, ALPP, ALPL (combined thymoma)
PGR, ESR1 (vulvar syringoma)
TSPAN7, SCNN1G, OTC, IL10 (miliaria rubra)
KLK3, ENO2, GNRH1, AR (nodular prostate)
AMPH (paraneoplastic polyneuropathy)
TOX (cutaneous diphtheria; A pyoderma that is a milder form of diphtheria restricted to the skin producing shallow skin ulcers is caused by direct physical contact of indivduals infected with Corynebacterium diphtheriae as the bacteria releases the diphtheria toxin. (Human Disease Ontology, DOID_12275))
ANO1, CD34 (liver leiomyoma)
FLNA, ITGA2, KLK3 (urethral calculus)
CALD1, MYOG, CD68 (conventional leiomyosarcoma)
PIGA, EPO (stress polycythemia)
CALD1 (kidney leiomyosarcoma; A leiomyosarcoma and sarcoma of kidney that is located_in the kidney. (Human Disease Ontology, DOID_5287))
MYOG, MYOD1, ALPG, ALPP, ALPL, CD34 (gallbladder sarcoma; A sarcoma that is located_in the gallbladder. (Human Disease Ontology, DOID_4058))
RPTOR (aqueous misdirection)
CMAS, GALE, SLC17A5, HMGA2 (kidney fibrosarcoma)
MKI67, EGFR (brain ependymoma)
PIDD1, ZNF135 (subglottis cancer)
MED19 (breast lipoma)
DNTT, SERPINC1 (thalamic disease)
PAX7, TP53, KRT5, PIK3CA, KRT7 (malignant spiradenoma)
PTHLH, BGLAP, PTH (extraskeletal chondroma)
DCC (ureter adenocarcinoma; An ureter carcinoma that derives_from epithelial cells of glandular origin. (Human Disease Ontology, DOID_4938))
CD80, CD4, ATP12A, ATP4A (fungal esophagitis)
